# hematologic cancer

Organism: Homo sapiens
Source: Alliance of Genome Resources disease annotations
Further genes annotated only to more specific terms: 444
Evidence codes: IAGP association of genotype and phenotype; IEA electronic annotation

An organ system cancer located in the hematological system that is characterized by uncontrolled cellular proliferation in blood, bone marrow and lymph nodes.

Associated genes (17):
- PIAS1 (protein inhibitor of activated STAT 1): implicated via orthology, IEA based on Su(var)2-10 (Dme)
- CUX2 (cut like homeobox 2): implicated via orthology, IEA based on ct (Dme)
- DLL4 (delta like canonical Notch ligand 4): implicated via orthology, IEA based on Delta (Dme)
- UBA2 (ubiquitin like modifier activating enzyme 2): implicated via orthology, IEA based on Uba2 (Dme)
- UBE2I (ubiquitin conjugating enzyme E2 I): implicated via orthology, IEA based on lwr (Dme)
- SLC19A1 (solute carrier family 19 member 1): implicated, IAGP PMID:21984221
- DLL1 (delta like canonical Notch ligand 1): implicated via orthology, IEA based on Delta (Dme)
- PIAS3 (protein inhibitor of activated STAT 3): implicated via orthology, IEA based on Su(var)2-10 (Dme)
- PIAS2 (protein inhibitor of activated STAT 2): implicated via orthology, IEA based on Su(var)2-10 (Dme)
- PIAS4 (protein inhibitor of activated STAT 4): implicated via orthology, IEA based on Su(var)2-10 (Dme)
- CUX1 (cut like homeobox 1): implicated via orthology, IEA based on ct (Dme)
- JAK1 (Janus kinase 1): implicated via orthology, IEA based on hop (Dme)
- JAK3 (Janus kinase 3): implicated via orthology, IEA based on hop (Dme)
- TYK2 (tyrosine kinase 2): implicated via orthology, IEA based on hop (Dme)
- JAK2 (Janus kinase 2): implicated via orthology, IEA based on hop (Dme)
- TP53 (tumor protein p53): implicated, IAGP PMID:28387921
- SAE1 (SUMO1 activating enzyme subunit 1): implicated via orthology, IEA based on Aos1 (Dme)

Identifier: DOID:2531
Synonyms: blood cancer; hematological malignancies; hematological malignancy; hematological tumors; hematologic malignancies; hematologic malignancy
Parent terms: is a organ system cancer; is a Hematologic Neoplasms
Child terms with annotated genes: lymphoma (276); leukemia (311); bone marrow cancer (217); central nervous system hematologic cancer (4); myeloid sarcoma (3)
